selective autophagy (GO:0061912)
Saccharomyces cerevisiae, YeastEnrichr library GO Biological Process 2018

Set type: genes annotated to a Gene Ontology biological process

Genes (16):
- ATG13 (serine/threonine protein kinase regulatory subunit ATG13)
- YPT1 (Rab family GTPase YPT1)
- ATG39 (Atg39p)
- BRE5 (Bre5p)
- VPS21 (Rab family GTPase VPS21)
- RSP5 (NEDD4 family E3 ubiquitin-protein ligase)
- ATG1 (serine/threonine protein kinase ATG1)
- UBP3 (mRNA-binding ubiquitin-specific protease UBP3)
- PRO1 (glutamate 5-kinase)
- ATG8 (ubiquitin-like protein ATG8)
- ATG2 (Atg2p)
- ATG9 (autophagy protein ATG9)
- CDC48 (AAA family ATPase CDC48)
- ATG40 (Atg40p)
- DOA1 (Doa1p)
- ATG11 (autophagy protein ATG11)
